SERTAD4 (Homo sapiens): relations recorded in curated interaction databases

SERTAD4 interacts with AKT1 (IntAct/BioGRID) [PMID 20368287]; BCAP31 (IntAct/BioGRID) [PMID 30021884]; CBLL2 (IntAct/BioGRID) [PMID 26186194, 28514442, 33961781]; CRY2 (BioGRID) [PMID 33961781]; DCX (BioGRID) [PMID 33961781]; EGFR (BioGRID) [PMID 28065597]; ELAVL1 (BioGRID) [PMID 19322201]; FKBP1A (IntAct) [PMID 32814053]; HSPA2 (IntAct) [PMID 32814053]; POTEF (IntAct/BioGRID) [PMID 26186194, 28514442, 33961781]; PPP2CA (IntAct/BioGRID) [PMID 26186194, 28514442, 33961781]; PPP2CB (BioGRID) [PMID 26186194, 33961781]; PPP2R1A (IntAct/BioGRID) [PMID 19156129, 26186194, 28514442, 33961781]; PPP2R1B (IntAct/BioGRID) [PMID 26186194, 28514442, 33961781]; PPP2R2A (IntAct/BioGRID) [PMID 26186194, 28330616, 28514442, 33961781]; PPP2R2B (IntAct/BioGRID) [PMID 19156129, 33961781]; PPP2R2C (IntAct/BioGRID) [PMID 26186194, 28330616, 28514442, 33961781]; PPP2R2D (IntAct/BioGRID) [PMID 26186194, 28330616, 28514442, 33961781]; SARS1 (IntAct) [PMID 32814053]; ZFP1 (IntAct/BioGRID) [PMID 26186194, 28514442, 33961781]; ZNF235 (BioGRID) [PMID 33961781].